# Bitertanol

Organism: Homo sapiens
Source: DSigDB
Evidence: PubChem bioassay activity

Targets (2):
- NFE2L2 (NFE2 like bZIP transcription factor 2): Potency 68.5896 uM
- NR1I2 (nuclear receptor subfamily 1 group I member 2): Potency 10.0 uM
